# PHF20 (PHD finger protein 20)

Organism: Homo sapiens
Source: ChEA3, Enrichr query co-occurrence library
Content: the 300 genes that most often appear with the factor in gene lists submitted for enrichment analysis

Co-occurring genes (299):
NCOA3, PDPK1, HOOK2, CHD6, PXDN, TRAF3, CTDSP2, PIGU, EGR1, HHAT, CHD9, ZMYND8, LRIG1, HOOK1, TNRC6B, PRNP, PKN1, POLR1G, WNK1, EPRS1, KMT2C, GNPDA1, CELSR1, RBM39, AFF4,
PIK3R1, ZMIZ1, TCF7L2, TXNIP, CHD2, BPTF, BHLHE40, CHD7, ARID5B, AURKB, POLR1B, SRCAP, MRTFA, JMJD1C, COLEC11, TBL1XR1, FLNB, ARID1B, PTEN, JARID2, SERPINB8, RERE, AHNAK, DDR2, ARID1A,
BRWD1, ZFP36L2, PRKCSH, FOXN3, GLS2, ASH1L, ZFHX3, SIN3A, LRRFIP1, DDIT4, KLF6, PBX1, MACF1, UBR5, TRIO, SLC38A2, KIF1B, NSD1, SLC38A1, DST, EPHA4, FOXO3, PITRM1, SYNCRIP, DPYSL2,
BCLAF1, MAP4K4, GSK3B, CREBBP, MBNL1, NIPBL, MYH9, FOXP1, ATRX, AKAP13, NFIB, ITM2C, NCOR1, NCOR2, IGF1R, NEDD4L, DUSP12, EFNA2, TRIP12, KDM5B, LPP, CD44, FKBP5, CBX5, DLEC1,
KMT2A, KMT2E, RTN4, KAT6B, ANKRD12, SPAG9, NCOA1, LCOR, BAZ2B, ANKRD11, HSPA8, MYCBP2, CDKN1A, PRRC2C, TPM1, SPTBN1, NAV1, SMARCC1, AGO2, NRIP1, IVNS1ABP, PHIP, SMAD3, MEF2C, KAT6A,
TNS3, USP34, AKT3, MGAM, NCOA2, NRP1, PHF21A, MYO5A, CALM1, SMARCA2, ADNP, RREB1, ADD3, ITCH, EP300, CUX1, PLPPR3, FEM1C, ASXL1, TEAD1, NF1, BMPR2, ENAH, PUM1, MED13L,
ATXN1, SLC4A7, CAPRIN1, MYH10, VIM, ATP1B1, HOOK3, ZNF106, BAZ1B, HECTD1, TFRC, SMG1, FGFR1, MTSS1, ITPR1, IRS2, NAP1L1, SETD2, SBNO1, LDLR, NR3C1, PDS5B, FYN, BBX, PRKCE,
FANCA, KDM2A, CELF2, TOP1, SPEN, PRDM2, PPP6R3, STAT3, CAMK2D, ZNF292, RORA, MED13, CREB1, MLLT10, CDK6, NFKBIA, TNS1, ATP2B4, RGS2, ATF7IP, BTG2, ANK3, JADE2, HIPK2, ZMYND11,
RICTOR, BAZ2A, KDM4B, PFKFB3, PAPOLA, CHD1, UBR3, FNDC3B, GTF2I, FASN, IL6ST, CFLAR, SRPK2, CHD4, SRPK1, SH3PXD2A, RBMS1, PRRC2B, IQGAP1, CPEB4, TAOK1, IRF2BP2, MAPK1, MATR3, PTP4A1,
MELTF, SORL1, PRKCA, KPNB1, CEP350, LAMC1, ZNF148, GSE1, STK4, MYO9A, LIMA1, CEMIP2, NCOA6, SSBP2, RBFOX2, WDFY3, FNBP1, PKM, MYC, PPP3CA, AFF1, TNPO1, EIF4G3, NFAT5, SF3B1,
CTBP2, RHOB, PTK2, PHF3, ATP2A2, BTG1, NUFIP2, SCAF11, CERS6, NKTR, TGFBR2, GLUL, MAT2A, WSB1, HSP90AA1, ASAP1, NDRG1, IGF2R, KLF9, MCM6, ABI2, FOXO1, HELZ, FADS1, USP7,
ZEB1, ZEB2, PUM2, RABGAP1L, RBPJ, MTF2, PSD3, SSH2, FUBP1, JUN, HSPH1, ARID4B, BIRC6, IER5, USP48, ABHD2, TRPS1, CBFA2T2, MKLN1, KLF13, MKNK2, EIF6, NUCKS1, RAPGEF2
